FOXP1 (forkhead box P1)
Homo sapiens, ChEA3 tissue library, innate immunity

Content: genes co-expressed with the factor in samples of this tissue

Co-expressed genes (300):
ZNG1E KIN ZNF506 PAN3 ZNG1C ZNF383 DMAC2L SH2D3A RP11-75L1.2 TRAPPC2 GTF2IRD2 ING3 ANKRD10 IGHVII-30-43 NPIPB4 ZNF766 ZNF426 NKAP TFPI TRIM59 MPLKIP LYRM1 CDC42SE2 PSMG4 IFT20
IZUMO2 AC009060.1 RHOH CTD-2521M24.4 U2AF1L4 NSRP1 C15orf40 PPA1 CNOT2 RASEF TVP23A PPM1K TCAF2 WHAMMP3 NANOG MARVELD2 UIMC1 PSMB9 SLC28A2 CEP135 ARL17B AC004813.1 SP100 CCR7 SOCS2
PSME1 ODF2L SPINK9 CH17-472G23.2 DACT3 NDUFA9 RNF168 NPFFR1 KCNB1 EPGN ALG2 SEC61B ORC4 SLC27A5 TYW5 ZNF774 FAM228B DNASE1 C2orf81 CA5A ATF7IP2 AP1S3 GDPGP1 FANCD2 NOTO
AL353898.1 AC073657.1 ASB3 SFI1 GABPB2 GPALPP1 CDH18 TSSC2 EMP2 GABPB1 SLC30A7 ZBTB25 MARCKSL1P2 MIER1 ARIH2OS ZNF791 SLC25A45 NCCRP1 ZNF556 AC006978.6 SCLY KLRD1 MTRFR RNASEH1 FAM221A
HELB UBXN2A RP11-367H5.8 CYP2B7P LCTL FRMPD1 METTL8 LMOD3 GMEB1 SNX29P2 SLC35E3 PABIR3 L2HGDH HINFP ZNG1B ZNF891 INMT SLX4IP CYP4F8 INO80C RAD54L2 TRIM49 TRIM72 SLFN12L VWA3B
GUSBP3 SLC60A2P1 SMU1 LRTOMT TRIM73 ADAMTSL3 POGLUT1 NOPCHAP1 CDKL5 OCLN ARID5B PATJ CYP3A5 KCNE4 SLC1A6 ERBB3 TMEM212 ZNG1A TSPAN10 E2F3P2 BCL11A ALG14 STK3 CCNB3P1 AC093826.1
UBE2Q2P1 AC004824.1 AC004824.2 SERPINB9 CNTLN TSLIG1 DNAL1 EFNA5 ZNF121 MYCBPAP RAB3IP VSIG1 PLPP2 MGC2752 PSMD9 CRLF2 CFAP54 SLC15A1 ZNF546 ZNF283 LOC102724594 TMEM150C CTB-159G17.3 TES ACKR2
ZBTB8A YIPF4 C1orf56 CHST12 MANSC1 F2RL3 ZBTB8B KPNA5 CCDC122 SHOX CACNA1D ZNF665 PLD5 ANK3 LYRM7 TMEM105 CNKSR3 TMEM120B PDE4C CA5B YAF2 RHEX TBC1D8B NEK5 ZNF562
RP11-432M8.12 AC005086.2 HERC2P5 MRPL48 EFHC1 CNOT7 PTPN2 CDHR3 CFAP69 RPS6KA5 METTL2B RBM4 PMAIP1 OPHN1 SMG1P4 ZNF490 PCSK5 HEPACAM SLC3A1 RP11-38O23.4 HERC2P8 C6orf132 RPSAP48 DDX52 CNDP1
RP11-820K3.3 SERF1A KAT7 ORAI2 FSIP2 WDPCP SLC24A2 ACSL6 GPC5 HMGB1P5 RIMS2 SKINT1L AL691477.1 RP11-583F2.1 RP11-515E23.1 THAP5 ADAM3A CYRIA CHST6 AP4S1 WDR31 GSDMB TMEM145 TPH2 H2BC26
FRK SHH SPIRE2 SHISA2 ZC3H8 THG1L CRYZL1 RP5-994D16.11 H3-3B LRRC57 TNNT2 ZNF688 FBXO48 PATL2 HAUS3 SHISA9 TSLIG3C GCNT3 ALG11 ONECUT3 OPRD1 ZNF333 TRMT10B SULT1B1 HYPK
RP3-449O17.1 AC005255.6 TBC1D32 LYRM4 PSME2 UBE2D4 ZNF829 SENP5 VRK3 NGDN SLC35A3 STX17 SCYL3 GTF2H5 HTN1 RNFT2 RP11-566K19.9 RPA2 ZNF101 SRP19 RP11-382D8.5 ADGRD2 APOBEC3D AC090154.1 SLC9A4
